# nucleoplasm part (GO:0044451)

Organism: Saccharomyces cerevisiae
Source: YeastEnrichr library GO Cellular Component 2018
Set type: genes annotated to a Gene Ontology cellular component

Genes (116):
- ORC3 (origin recognition complex subunit 3)
- HIF1 (Hif1p)
- TFB2 (TFIIH/NER complex subunit TFB2)
- SRB2 (Srb2p)
- TFB4 (TFIIH/NER complex subunit TFB4)
- GIS1 (histone demethylase GIS1)
- ROX3 (Rox3p)
- ELP4 (Elongator subunit ELP4)
- EAF7 (Eaf7p)
- RPH1 (Rph1p)
- SSL1 (TFIIH/NER complex subunit SSL1)
- RPC53 (DNA-directed RNA polymerase III subunit C53)
- SIN4 (Sin4p)
- ORC2 (origin recognition complex subunit 2)
- RPB9 (DNA-directed RNA polymerase II core subunit RPB9)
- KIN28 (TFIIH complex serine/threonine-protein kinase subunit KIN28)
- ABD1 (mRNA (guanine-N7)-methyltransferase)
- PGD1 (Pgd1p)
- RPB4 (DNA-directed RNA polymerase II subunit RPB4)
- TFB6 (TFIIH complex subunit TFB6)
- ECM5 (Ecm5p)
- CDC6 (AAA family ATPase CDC6)
- RGR1 (Rgr1p)
- TAH11 (Tah11p)
- TFA1 (transcription factor TFIIE subunit TFA1)
- SOH1 (mediator complex subunit SOH1)
- RPC17 (DNA-directed RNA polymerase III subunit RPC17)
- JHD2 (histone demethylase)
- RPO21 (DNA-directed RNA polymerase II core subunit RPO21)
- ORC5 (origin recognition complex subunit 5)
- RPC40 (DNA-directed RNA polymerase core subunit RPC40)
- TFA2 (transcription factor TFIIE subunit TFA2)
- SRB7 (Srb7p)
- TFB1 (TFIIH/NER complex subunit TFB1)
- TOA2 (transcription initiation factor IIA subunit gamma)
- MED4 (Med4p)
- NPA3 (GTPase NPA3)
- TAF1 (histone acetyltransferase)
- CSE2 (Cse2p)
- RPC10 (DNA-directed RNA polymerase core subunit RPC10)
- RPC25 (DNA-directed RNA polymerase III subunit RPC25)
- TAF5 (chromatin modification protein)
- SRB5 (Srb5p)
- CDC45 (DNA replication initiation factor CDC45)
- RPC34 (DNA-directed RNA polymerase III subunit C34)
- RPC37 (DNA-directed RNA polymerase III subunit C37)
- RPB7 (DNA-directed RNA polymerase II subunit RPB7)
- TAF9 (chromatin modification protein)
- RPB3 (DNA-directed RNA polymerase II core subunit RPB3)
- TFG2 (transcription factor IIF subunit TFG2)
- SWC4 (Swc4p)
- MED2 (Med2p)
- FCP1 (protein serine/threonine phosphatase)
- TAF4 (Taf4p)
- MCM2 (MCM DNA helicase complex subunit MCM2)
- TAF14 (TATA-binding protein-associated factor TAF14)
- ASK10 (Ask10p)
- TFB5 (TFIIH complex subunit TFB5)
- TOA1 (transcription initiation factor IIA large subunit)
- TAF8 (Taf8p)
- SAS2 (histone acetyltransferase)
- RPC11 (DNA-directed RNA polymerase III core subunit RPC11)
- SPT3 (transcriptional regulator SPT3)
- TFG1 (transcription factor IIF subunit TFG1)
- MED8 (RNA polymerase II mediator complex subunit MED8)
- SPT15 (TATA-binding protein)
- MED1 (Med1p)
- EAF3 (Eaf3p)
- HAT1 (histone acetyltransferase catalytic subunit HAT1)
- RPO31 (DNA-directed RNA polymerase III core subunit RPO31)
- MCM3 (MCM DNA helicase complex subunit MCM3)
- GAL11 (Gal11p)
- TAF2 (transcription initiation factor TFIID subunit TAF2)
- RAD3 (TFIIH/NER complex ATP-dependent 5'-3' DNA helicase subunit RAD3)
- RPC31 (DNA-directed RNA polymerase III subunit C31)
- RPC19 (DNA-directed RNA polymerase core subunit RPC19)
- RPB10 (DNA-directed RNA polymerase core subunit RPB10)
- TAF10 (Taf10p)
- ELP2 (Elongator subunit ELP2)
- TAF6 (TATA-binding protein-associated factor TAF6)
- RPC82 (DNA-directed RNA polymerase III subunit C82)
- RPO26 (DNA-directed RNA polymerase core subunit RPO26)
- TAF11 (TATA-binding protein-associated factor TAF11)
- RPB5 (DNA-directed RNA polymerase core subunit RPB5)
- MED6 (mediator complex subunit MED6)
- MED7 (mediator complex subunit MED7)
- SSL2 (TFIIH/NER complex ATPase/helicase subunit SSL2)
- ORC6 (origin recognition complex subunit 6)
- SRB6 (Srb6p)
- TAF3 (Taf3p)
- MCM7 (DNA replication licensing factor MCM7)
- CAK1 (cyclin-dependent protein kinase-activating kinase CAK1)
- ORC1 (origin recognition complex subunit 1)
- SAS3 (histone acetyltransferase)
- TAF13 (Taf13p)
- RPB2 (DNA-directed RNA polymerase II core subunit RPB2)
- RPB8 (DNA-directed RNA polymerase core subunit RPB8)
- RET1 (DNA-directed RNA polymerase III core subunit RET1)
- MCM6 (MCM DNA helicase complex subunit MCM6)
- TAF7 (TATA-binding protein-associated factor TAF7)
- MCM5 (MCM DNA helicase complex subunit MCM5)
- ESA1 (NuA4 histone acetyltransferase complex catalytic subunit ESA1)
- MCM4 (MCM DNA helicase complex subunit MCM4)
- TAF12 (Taf12p)
- IPI3 (chromatin-binding/pre-rRNA-processing protein IPI3)
- NOC3 (Noc3p)
- EAF1 (Eaf1p)
- IWR1 (Iwr1p)
- TFB3 (TFIIH/NER complex subunit TFB3)
- HAT2 (Hat2p)
- CCL1 (TFIIH complex kinase subunit CCL1)
- RPB11 (DNA-directed RNA polymerase II core subunit RPB11)
- MED11 (Med11p)
- NUT2 (mediator complex subunit NUT2)
- SRB4 (Srb4p)
- ORC4 (origin recognition complex subunit 4)
